Organism: Homo sapiens
Source: Enrichr library Rummagene transcription factors
Set type: gene sets mined from supplementary tables of open-access papers
Resource: https://rummagene.com/

Genes (99):
IFI35, DNAJC19, GPATCH8, RFK, PIGK, CUEDC2, NAV1, CCDC91, S100A9, SPTAN1, ACACA, PAIP2, PKMYT1, ADAM32, TMEM192, PTPRK, MAPDA, SLC37A4, PARD3, NOTCH3, TNRC6A, FJX1, UBTF, STAT1, NCAN,
NUDT16, INPP4B, NDUFB8, NEU1, CD69, MAPRE2, WRNIP1, PCNT, CREBBP, P4HA2, ADCY1, FN1, PCDHB10, RGS1, NPNT, ITSN1, CABIN1, SSH2, MAT2B, CACNA1E, TFDP2, PCDHB9, XKR6, STARD5, EFCAB6,
SRCAP, KCND2, PSMA2, ACLY, S100A8, EP400, ZMIZ1, SERPINA3, PLXNA2, GABRG3, COL1A1, TAGLN3, MX1, SYNJ2BP, MRPL34, TSC22D1, CXCL10, AKAP8L, KIF3B, DYNC1H1, LYPLAL1, SLC25A4, TTC1, SPEN, FRY,
NCAM1, USE1, NAV2, GAS2, CACNA1C, CXCL11, MTMR4, TFB2M, TNRC6C, ZNF341, REG4, MX2, GATAD2A, SMARCA4, GPR135, SDS, FASN, RBBP6, MYH10, MAP1B, PLA2G15, ACIN1, SAP18, PPCS

Gene set: PMC6070530-41398 2018 200 MOESM3 ESM.xlsx-regional Cluster PFC-MSC-age-bin 11 MSC
Study: PMC6070530
